microRNA set: GO0051149 positive regulation of muscle cell differentiation
Species: Homo sapiens
Database: miEAA, miRWalk GO mature

microRNAs (79):
hsa-let-7a-5p, hsa-let-7b-5p, hsa-let-7c-5p, hsa-let-7e-5p, hsa-miR-1-3p, hsa-miR-100-5p, hsa-miR-106b-5p, hsa-miR-122-5p, hsa-miR-1226-3p, hsa-miR-124-3p, hsa-miR-125b-5p, hsa-miR-128-3p, hsa-miR-130b-3p, hsa-miR-132-3p, hsa-miR-137-3p, hsa-miR-138-5p, hsa-miR-141-3p, hsa-miR-145-5p, hsa-miR-148b-3p, hsa-miR-149-5p, hsa-miR-155-5p, hsa-miR-17-5p, hsa-miR-181b-5p, hsa-miR-183-5p, hsa-miR-185-5p,
hsa-miR-192-5p, hsa-miR-193b-3p, hsa-miR-194-5p, hsa-miR-195-5p, hsa-miR-197-3p, hsa-miR-200a-3p, hsa-miR-203a-3p, hsa-miR-204-5p, hsa-miR-20a-5p, hsa-miR-21-5p, hsa-miR-214-3p, hsa-miR-215-5p, hsa-miR-216a-5p, hsa-miR-221-3p, hsa-miR-223-3p, hsa-miR-224-5p, hsa-miR-24-3p, hsa-miR-25-3p, hsa-miR-26b-5p, hsa-miR-27b-3p, hsa-miR-27b-5p, hsa-miR-296-3p, hsa-miR-29a-3p, hsa-miR-29b-3p, hsa-miR-29c-3p,
hsa-miR-30a-3p, hsa-miR-30a-5p, hsa-miR-32-5p, hsa-miR-320a-3p, hsa-miR-324-5p, hsa-miR-330-3p, hsa-miR-331-3p, hsa-miR-335-5p, hsa-miR-342-3p, hsa-miR-34a-5p, hsa-miR-375-3p, hsa-miR-423-3p, hsa-miR-425-5p, hsa-miR-484, hsa-miR-532-3p, hsa-miR-590-3p, hsa-miR-608, hsa-miR-615-3p, hsa-miR-744-5p, hsa-miR-769-3p, hsa-miR-769-5p, hsa-miR-877-3p, hsa-miR-877-5p, hsa-miR-9-5p, hsa-miR-92a-3p,
hsa-miR-93-3p, hsa-miR-93-5p, hsa-miR-96-5p, hsa-miR-99a-5p
